Disease: hypomyelinating leukodystrophy 10
Species: Rattus norvegicus
Database: Rat Genome Database disease ontology annotations
Description: A hypomyelinating leukodystrophy characterized by autosomal recessive inheritance of progressive postnatal microcephaly, severely delayed psychomotor development and hypomyelination that has material basis in homozygous mutation in the PYCR2 gene on chromosome 1q42.
Identifier: DOID:0060788
Synonyms: HLD10
Parent terms: is a autosomal recessive disease; is a hypomyelinating leukodystrophy
Evidence codes: ISO sequence orthology

Genes annotated directly (1):
- Pycr2 (pyrroline-5-carboxylate reductase 2): ISO from OMIM; ISO from ClinVar PMID:25741868
